Compound: Kinome_1652
Species: Homo sapiens
Database: DSigDB
Evidence: kinase inhibitor profiling, Roche panel

Targets (1):
- AURKB (aurora kinase B): Ki 10.0 nM
